Organism: Homo sapiens
Source: MSigDB 2026.2.Hs, Human Phenotype Ontology

Members (24):
- IGHG2 (immunoglobulin heavy constant gamma 2 (G2m marker))
- TCP1 (t-complex 1)
- JAK1 (Janus kinase 1)
- FOCAD (focadhesin)
- POLD3 (DNA polymerase delta 3, accessory subunit)
- CARD11 (caspase recruitment domain family member 11)
- IGKC (immunoglobulin kappa constant)
- LRRC7 (leucine rich repeat containing 7)
- DSG1 (desmoglein 1)
- PGM3 (phosphoglucomutase 3)
- FOXP3 (forkhead box P3)
- SLC19A1 (solute carrier family 19 member 1)
- SPINK5 (serine peptidase inhibitor Kazal type 5)
- ITGAV (integrin subunit alpha V)
- SOX6 (SRY-box transcription factor 6)
- CAMK2B (calcium/calmodulin dependent protein kinase II beta)
- ABCC9 (ATP binding cassette subfamily C member 9)
- STAT6 (signal transducer and activator of transcription 6)
- SLC27A4 (solute carrier family 27 member 4)
- SPTBN1 (spectrin beta, non-erythrocytic 1)
- RBM8A (RNA binding motif protein 8A)
- PORCN (porcupine O-acyltransferase)
- DOCK8 (dedicator of cytokinesis 8)
- IL6ST (interleukin 6 cytokine family signal transducer)

Gene list: HP_FOOD_ALLERGY
Food allergy. Primary food allergies primarily occur as a result (most likely) of gastrointestinal sensitization to predominantly stable food allergens (glycoproteins). A secondary food allergy develops after primary sensitization to airborne allergens (e. g., pollen allergens) with subsequent reactions (due to cross-reactivity) to structurally related often labile allergens in (plant) foods. [PMID:27069254, PMID:27069841]
Exact source: HP:0500093
